granulocyte macrophage colony-stimulating factor receptor binding
Sus scrofa, Gene Ontology annotations

Binding to a granulocyte macrophage colony-stimulating factor receptor.

Identifier: GO:0005129
Synonyms: GM-CSF receptor binding; granulocyte macrophage colony stimulating factor receptor binding
Parent terms: is a cytokine receptor binding; is a growth factor receptor binding
Aspect: molecular function
Evidence codes: IEA electronic annotation

Genes annotated directly (1):
- CSF2 (colony stimulating factor 2): enables, IEA
